Fanconi anemia complementation group D2
Homo sapiens, GenCC gene-disease validity submissions

Identifier: MONDO:0009214

Genes (1):
- FANCD2 (FA complementation group D2): definitive (autosomal recessive, Ambry Genetics); definitive (autosomal recessive, ClinGen) PMID:11239453 PMID:11239454; strong (autosomal recessive, Labcorp Genetics (formerly Invitae)) PMID:17436244; definitive (autosomal recessive, G2P) PMID:11239453; 2 more
